microRNA set: CD300LG
Species: Homo sapiens
Database: miEAA, miRTarBase mature

microRNAs (35):
- hsa-miR-1827
- hsa-miR-1910-3p
- hsa-miR-298
- hsa-miR-3190-5p
- hsa-miR-34b-3p
- hsa-miR-3614-5p
- hsa-miR-3675-3p
- hsa-miR-3926
- hsa-miR-3929
- hsa-miR-3934-5p
- hsa-miR-4435
- hsa-miR-4478
- hsa-miR-449b-3p
- hsa-miR-4649-3p
- hsa-miR-4662a-5p
- hsa-miR-4676-5p
- hsa-miR-4684-5p
- hsa-miR-485-5p
- hsa-miR-548av-5p
- hsa-miR-548az-5p
- hsa-miR-548k
- hsa-miR-548n
- hsa-miR-548s
- hsa-miR-548t-5p
- hsa-miR-575
- hsa-miR-6500-3p
- hsa-miR-6511a-5p
- hsa-miR-665
- hsa-miR-6771-3p
- hsa-miR-6840-3p
- hsa-miR-6849-3p
- hsa-miR-6858-3p
- hsa-miR-6884-5p
- hsa-miR-7160-5p
- hsa-miR-8054
